Organism: Gallus gallus
Source: Gene Ontology annotations
Aspect: cellular component
Evidence codes: IBA biological aspect of ancestor; IDA direct assay; IEA electronic annotation; ISS sequence or structural similarity

Genes annotated directly (6):
- ARF6 (ADP ribosylation factor 6): is active in, IBA | located in, ISS; IEA
- RALA (RAS like proto-oncogene A): colocalizes with, IEA
- STAM2 (signal transducing adaptor molecule 2): is active in, IBA | located in, IDA PMID:9694904
- LPAR2 (lysophosphatidic acid receptor 2): colocalizes with, IEA
- RNASE6 (ribonuclease A family member k6): located in, ISS
- MYO6 (myosin VI): is active in, IBA | colocalizes with, ISS

Genes annotated directly: is active in, IBA (11):
HEATR5A PLEKHG5 RAB20 EHD4 HEATR5B VPS9D1 RAB11FIP3 RIN2 LOC107049991 GAPVD1 RAB5B

Genes annotated directly: located in, IEA (21):
ABCA1, AMOT, APOA1, CUBN, DAB2IP, DYSF, ECPAS, EGFR, FFAR4, HYAL2, IGF2R, ITSN1, KIF5B, LRP2, PIK3C2B, PLD1, RAB17, RAPGEF2, RAPGEF6, SH3KBP1, VAMP4

Genes annotated directly: is active in, IBA | located in, IEA (6):
RIN3, RAB5C, EHD3, RAB11FIP4, RABEP1, AMN

Further genes annotated to more specific terms (78):
A0A8V1ABB1, ADAM8, AMBRA1, ANXA11, AP2A2, AP2B1, AP2M1, AP2S1, APPL1, APPL2, ATG14, BECN1, CDC42, CDC42EP4, CEMIP, CLTC, CLTCL1, DYNC1LI1, EPS15, FMNL1, GSN, HVCN1, INPP5B, INPP5F, LAMP1,
LAMP2, LMBRD1, MPEG1, MTOR, MYO1E, NOD1, OCRL, OVAL, PIKFYVE, PIP4P1, PLD4, RAB10, RAB11A, RAB11AL, RAB11FIP5, RAB14, RAB22A, RAB23, RAB31, RAB32, RAB34, RAB35, RAB38, RAB39A, RAB43,
RAB7A, RAB7B, RAB8A, RAB8B, RAB9B, SCARB2, SLC11A1, SLC15A2, SLC18A3, SLC48A1, SLC9A9, SRGAP2, STON1, STON2, STX8, STXBP4, SYK, SYT11, SYT7, TBC1D5, TCIRG1, TLR7, TYRP1, UNC93B1, UVRAG,
VAMP7, VIM, ZDHHC5

GO term: endocytic vesicle
A membrane-bounded intracellular vesicle formed by invagination of the plasma membrane around an extracellular substance. Endocytic vesicles fuse with early endosomes to deliver the cargo for further sorting.
Identifier: GO:0030139
Synonyms: endocytotic transport vesicle; endocytotic vesicle
Parent terms: is a cytoplasmic vesicle
Child terms with annotated genes: endocytic vesicle membrane (44); clathrin-coated endocytic vesicle (18); phagocytic vesicle (62)
